# LINC00485

Organism: Homo sapiens
Source: Enrichr library lncHUB lncRNA Co-Expression
Set type: genes whose expression correlates most with the named gene across public RNA-seq samples
Resource: https://amp.pharm.mssm.edu/lnchub/

Genes (100):
- MMAB (metabolism of cobalamin associated B)
- NSDHL (NAD(P) dependent 3-beta-hydroxysteroid dehydrogenase NSDHL)
- APOC4-APOC2 (APOC4-APOC2 readthrough (NMD candidate))
- MGARP (mitochondria localized glutamic acid rich protein)
- PGRMC1 (progesterone receptor membrane component 1)
- PRRG3 (proline rich and Gla domain 3)
- TTC39C (tetratricopeptide repeat domain 39C)
- ITIH3 (inter-alpha-trypsin inhibitor heavy chain 3)
- FSTL4 (follistatin like 4)
- ADCYAP1 (adenylate cyclase activating polypeptide 1)
- ABCA8 (ATP binding cassette subfamily A member 8)
- HDHD3 (haloacid dehalogenase like hydrolase domain containing 3)
- OR52E5 (olfactory receptor family 52 subfamily E member 5)
- SCARB1 (scavenger receptor class B member 1)
- HSD17B7 (hydroxysteroid 17-beta dehydrogenase 7)
- MASP2 (MBL associated serine protease 2)
- PDYN (prodynorphin)
- AADAC (arylacetamide deacetylase)
- CFHR2 (complement factor H related 2)
- CIMIP2B (ciliary microtubule inner protein 2B)
- MC2R (melanocortin 2 receptor)
- CRADD (CARD and death domain containing adaptor protein)
- DHCR24 (24-dehydrocholesterol reductase)
- MPC1L (mitochondrial pyruvate carrier 1 like)
- SERPIND1 (serpin family D member 1)
- PLA2G12B (phospholipase A2 group XIIB)
- STAR (steroidogenic acute regulatory protein)
- ITIH1 (inter-alpha-trypsin inhibitor heavy chain 1)
- HJV (hemojuvelin BMP co-receptor)
- AGRP (agouti related neuropeptide)
- APOC2 (apolipoprotein C2)
- F2 (coagulation factor II, thrombin)
- NGEF (neuronal guanine nucleotide exchange factor)
- SV2C (synaptic vesicle glycoprotein 2C)
- APOC4 (apolipoprotein C4)
- ATXN3L (ataxin 3 like)
- OPN4 (opsin 4)
- PROC (protein C, inactivator of coagulation factors Va and VIIIa)
- LSS (lanosterol synthase)
- CYP11A1 (cytochrome P450 family 11 subfamily A member 1)
- VTN (vitronectin)
- TM7SF2 (transmembrane 7 superfamily member 2)
- POR (cytochrome p450 oxidoreductase)
- OR52E4 (olfactory receptor family 52 subfamily E member 4)
- APOB (apolipoprotein B)
- NRN1L (neuritin 1 like)
- TM4SF5 (transmembrane 4 L six family member 5)
- AMHR2 (anti-Mullerian hormone receptor type 2)
- ASGR1 (asialoglycoprotein receptor 1)
- PAH (phenylalanine hydroxylase)
- CPB2 (carboxypeptidase B2)
- SULT2A1 (sulfotransferase family 2A member 1)
- EBP (EBP cholestenol delta-isomerase)
- CYP11B1 (cytochrome P450 family 11 subfamily B member 1)
- ASGR2 (asialoglycoprotein receptor 2)
- ALAS1 (5'-aminolevulinate synthase 1)
- INHA (inhibin subunit alpha)
- FDPS (farnesyl diphosphate synthase)
- C4BPB (complement component 4 binding protein beta)
- OSGIN1 (oxidative stress induced growth inhibitor 1)
- CYP51A1 (cytochrome P450 family 51 subfamily A member 1)
- TKFC (triokinase and FMN cyclase)
- FATE1 (fetal and adult testis expressed 1)
- LRRD1 (leucine rich repeats and death domain containing 1)
- OR52E8 (olfactory receptor family 52 subfamily E member 8)
- NR0B1 (nuclear receptor subfamily 0 group B member 1)
- MSMO1 (methylsterol monooxygenase 1)
- MVD (mevalonate diphosphate decarboxylase)
- OR52E6 (olfactory receptor family 52 subfamily E member 6)
- ALB (albumin)
- NR1H4 (nuclear receptor subfamily 1 group H member 4)
- ERG28 (ergosterol biosynthesis 28 homolog)
- RGN (regucalcin)
- EPHX1 (epoxide hydrolase 1)
- RAET1G (retinoic acid early transcript 1G)
- MLXIPL (MLX interacting protein like)
- NR5A1 (nuclear receptor subfamily 5 group A member 1)
- BLOC1S1 (biogenesis of lysosomal organelles complex 1 subunit 1)
- NR0B2 (nuclear receptor subfamily 0 group B member 2)
- SERPINC1 (serpin family C member 1)
- DEFB114 (defensin beta 114)
- IDI1 (isopentenyl-diphosphate delta isomerase 1)
- MRAP (melanocortin 2 receptor accessory protein)
- LRRC73 (leucine rich repeat containing 73)
- FDX1 (ferredoxin 1)
- DMRTC2 (DMRT like family C2)
- CLRN1 (clarin 1)
- APOA2 (apolipoprotein A2)
- FDXR (ferredoxin reductase)
- CFHR1 (complement factor H related 1)
- AOX1 (aldehyde oxidase 1)
- GSTA4 (glutathione S-transferase alpha 4)
- SERPINA5 (serpin family A member 5)
- SLC30A10 (solute carrier family 30 member 10)
- CACNA2D3 (calcium voltage-gated channel auxiliary subunit alpha2delta 3)
- NANOGNB (NANOG neighbor homeobox)
- AQP11 (aquaporin 11)
- CYP21A2 (cytochrome P450 family 21 subfamily A member 2)
- ASH2L (ASH2 like, histone lysine methyltransferase complex subunit)
- CCL15-CCL14 (CCL15-CCL14 readthrough (NMD candidate))
